Organism: Candida albicans SC5314
Source: Gene Ontology annotations
Aspect: molecular function
Evidence codes: IBA biological aspect of ancestor

Genes annotated directly (1):
- PWP1 (rRNA-processing protein): enables, IBA

GO term: histone H4K20me3 reader activity
A histone reader that recognizes a histone H4 trimethylated at lysine 20.
Identifier: GO:1990889
Parent terms: is a histone H4 reader activity
